Gene list: negative regulation of cellular protein metabolic process (GO:0032269)
Species: Danio rerio
Database: FishEnrichr library GO Biological Process 2018
Set type: genes annotated to a Gene Ontology biological process

Genes (18):
- fxr1 (FMR1 autosomal homolog 1)
- cnot8 (CCR4-NOT transcription complex, subunit 8)
- cnot7 (CCR4-NOT transcription complex, subunit 7)
- cnot3b (CCR4-NOT transcription complex, subunit 3b)
- fmr1 (fragile X messenger ribonucleoprotein 1)
- si:zfos-1192g2
- mrpl13 (mitochondrial ribosomal protein L13)
- cnot2 (CCR4-NOT transcription complex, subunit 2)
- cnot9 (CCR4-NOT transcription complex subunit 9)
- samd4a (sterile alpha motif domain containing 4A)
- bag6l (BCL2 associated athanogene 6, like)
- cnot10 (CCR4-NOT transcription complex, subunit 10)
- cnot1 (CCR4-NOT transcription complex, subunit 1)
- fxr2 (FMR1 autosomal homolog 2)
- zar1 (zygote arrest 1)
- cnot3a (CCR4-NOT transcription complex, subunit 3a)
- rpl13a (ribosomal protein L13a)
- atraid (all-trans retinoic acid induced differentiation factor)
